GO:7770114
Macaca mulatta, Gene Ontology annotations

Identifier: GO:7770114
Evidence codes: IEA electronic annotation

Genes annotated directly: located in, IEA (13):
- ABCB6 (ATP binding cassette subfamily B member 6)
- ATG12 (autophagy related 12)
- ATG16L1 (autophagy related 16 like 1)
- ATG2A (autophagy related 2A)
- ATG2B (autophagy related 2B)
- ATG5 (autophagy related 5)
- ATG9A (autophagy related 9A)
- ATG9B (autophagy related 9B)
- STBD1 (starch binding domain 1)
- ULK1 (unc-51 like autophagy activating kinase 1)
- ULK2 (unc-51 like autophagy activating kinase 2)
- WIPI1 (WD repeat domain, phosphoinositide interacting 1)
- WIPI2 (WD repeat domain, phosphoinositide interacting 2)
